# regulation of vasculogenesis (GO:2001212)

Organism: Homo sapiens
Source: miEAA, GO Annotations indirect mature

microRNAs (105):
- hsa-miR-1250-3p
- hsa-miR-125a-3p
- hsa-miR-1264
- hsa-miR-128-3p
- hsa-miR-129-5p
- hsa-miR-1290
- hsa-miR-130b-5p
- hsa-miR-1468-3p
- hsa-miR-148b-3p
- hsa-miR-150-5p
- hsa-miR-153-5p
- hsa-miR-181a-5p
- hsa-miR-183-3p
- hsa-miR-186-3p
- hsa-miR-203b-3p
- hsa-miR-208a-5p
- hsa-miR-208b-5p
- hsa-miR-214-5p
- hsa-miR-24-3p
- hsa-miR-30b-5p
- hsa-miR-3119
- hsa-miR-3121-5p
- hsa-miR-3149
- hsa-miR-3165
- hsa-miR-3167
- hsa-miR-3187-3p
- hsa-miR-3202
- hsa-miR-335-5p
- hsa-miR-3663-5p
- hsa-miR-3675-3p
- hsa-miR-3691-5p
- hsa-miR-375-3p
- hsa-miR-376b-5p
- hsa-miR-376c-5p
- hsa-miR-378a-5p
- hsa-miR-383-3p
- hsa-miR-3934-5p
- hsa-miR-410-3p
- hsa-miR-4284
- hsa-miR-4326
- hsa-miR-4434
- hsa-miR-4435
- hsa-miR-4452
- hsa-miR-4516
- hsa-miR-4531
- hsa-miR-4533
- hsa-miR-4635
- hsa-miR-4680-5p
- hsa-miR-4684-5p
- hsa-miR-4701-5p
- hsa-miR-4752
- hsa-miR-4753-3p
- hsa-miR-4755-3p
- hsa-miR-4768-5p
- hsa-miR-4790-3p
- hsa-miR-4802-3p
- hsa-miR-5004-3p
- hsa-miR-501-3p
- hsa-miR-502-3p
- hsa-miR-548ae-3p
- hsa-miR-548ah-3p
- hsa-miR-548aj-3p
- hsa-miR-548aj-5p
- hsa-miR-548am-3p
- hsa-miR-548aq-3p
- hsa-miR-548aw
- hsa-miR-548c-3p
- hsa-miR-548f-5p
- hsa-miR-548g-5p
- hsa-miR-548j-3p
- hsa-miR-548s
- hsa-miR-548x-3p
- hsa-miR-548x-5p
- hsa-miR-5693
- hsa-miR-5701
- hsa-miR-5703
- hsa-miR-588
- hsa-miR-6079
- hsa-miR-6131
- hsa-miR-640
- hsa-miR-651-3p
- hsa-miR-6512-5p
- hsa-miR-6514-3p
- hsa-miR-6747-3p
- hsa-miR-6759-3p
- hsa-miR-6771-3p
- hsa-miR-6790-3p
- hsa-miR-6811-3p
- hsa-miR-6817-3p
- hsa-miR-6821-3p
- hsa-miR-6833-3p
- hsa-miR-6833-5p
- hsa-miR-6847-3p
- hsa-miR-6873-3p
- hsa-miR-6880-5p
- hsa-miR-7110-3p
- hsa-miR-7158-3p
- hsa-miR-764
- hsa-miR-767-5p
- hsa-miR-7850-5p
- hsa-miR-7977
- hsa-miR-8056
- hsa-miR-8070
- hsa-miR-8071
- hsa-miR-876-5p
